Organism: Mus musculus
Source: MSigDB 2026.2.Mm, GO biological process

Members (13):
Nedd4, Mib2, Traf6, Plk2, Ube2n, Pin1, Trim3, Klhl17, Cblb, Cul3, Nedd4l, Vhl, Egln1

Set: GOBP_REGULATION_PROTEIN_CATABOLIC_PROCESS_AT_POSTSYNAPSE
regulation protein catabolic process at postsynapse
Exact source: GO:0140252
